# Galactosuria

Organism: Homo sapiens
Source: Human Phenotype Ontology gene annotations

Elevated concentration of galactose in the urine.

Genes with this phenotype in their diseases (5):
- GALK1 (galactokinase 1): galactokinase deficiency (OMIM:230200)
- SKIC3 (SKI3 subunit of superkiller complex): trichohepatoenteric syndrome 1 (OMIM:222470, 2/2)
- GALT (galactose-1-phosphate uridylyltransferase): classic galactosemia (OMIM:230400)
- FOXP2 (forkhead box P2): 7q31 microdeletion syndrome (ORPHA:251061, occasional)
- GALE (UDP-galactose-4-epimerase): galactose epimerase deficiency (OMIM:230350)

Identifier: HP:0012023
Synonyms: Increased urinary galactose level
Parent terms: is a Abnormal urine carbohydrate level
